Disease: ectodermal dysplasia 13
Species: Xenopus laevis
Database: Alliance of Genome Resources disease annotations
Description: An ectodermal dysplasia characterized by severe oligodontia accompanied by anomalies of hair and skin that has material basis in homozygous or compound heterozygous mutation in the KREMEN1 gene on chromosome 22q12.1.
Identifier: DOID:0111650
Synonyms: ECTD13; ectodermal dysplasia 13, hair/tooth type; KREMEN1-RELATED DISORDER
Parent terms: is a autosomal recessive disease; is a ectodermal dysplasia
Evidence codes: IEA electronic annotation

Associated genes (2):
- kremen1.L (kringle containing transmembrane protein 1 L homeolog): implicated via orthology, IEA based on KREMEN1 (Hsa)
- kremen1.S (kringle containing transmembrane protein 1 S homeolog): implicated via orthology, IEA based on KREMEN1 (Hsa)
